Set: TG(20:4(5Z,8Z,11Z,14Z)/18:4(6Z,9Z,12Z,15Z)/22:5(7Z,10Z,13Z,16Z,19Z))
Species: Homo sapiens
Database: Harmonizome dataset HMDB Metabolites of Enzymes
Link: http://www.hmdb.ca/metabolites/HMDB54284
Set type: metabolite
Association: protein-metabolite associations by manual literature curation
Measurement: association by literature curation

Genes (34):
- MOGAT2 (monoacylglycerol O-acyltransferase 2)
- APOB (apolipoprotein B)
- PLB1 (phospholipase B1)
- LIPA (lipase A, lysosomal acid type)
- PNPLA4 (patatin like domain 4, phospholipase and triacylglycerol lipase)
- P4HB (prolyl 4-hydroxylase subunit beta)
- CD36 (CD36 molecule (CD36 blood group))
- CES1 (carboxylesterase 1)
- CETP (cholesteryl ester transfer protein)
- LIPC (lipase C, hepatic type)
- PNLIP (pancreatic lipase)
- MGLL (monoglyceride lipase)
- CPT1B (carnitine palmitoyltransferase 1B)
- APOA4 (apolipoprotein A4)
- APOE (apolipoprotein E)
- LIPF (lipase F, gastric type)
- LPL (lipoprotein lipase)
- MTTP (microsomal triglyceride transfer protein)
- APOA5 (apolipoprotein A5)
- DGAT1 (diacylglycerol O-acyltransferase 1)
- PNLIPRP2 (pancreatic lipase related protein 2 (gene/pseudogene))
- DGAT2 (diacylglycerol O-acyltransferase 2)
- MOGAT3 (monoacylglycerol O-acyltransferase 3)
- CEL (carboxyl ester lipase)
- APOA1 (apolipoprotein A1)
- PNPLA3 (patatin like domain 3, 1-acylglycerol-3-phosphate O-acyltransferase)
- APOC3 (apolipoprotein C3)
- LIPE (lipase E, hormone sensitive type)
- PNLIPRP1 (pancreatic lipase related protein 1)
- MOGAT1 (monoacylglycerol O-acyltransferase 1)
- SLC27A1 (solute carrier family 27 member 1)
- CPT1A (carnitine palmitoyltransferase 1A)
- CPT2 (carnitine palmitoyltransferase 2)
- LIPG (lipase G, endothelial type)
